Gene set: emg: neuropathic changes
Species: Homo sapiens
Database: Harmonizome dataset HPO Gene-Disease Associations
Description: The presence of characteristic findings of denervation on electromyography (fibrillations, positive sharp waves, and giant motor unit potentials). (Human Phenotype Ontology, HP_0003445)
Link: http://compbio.charite.de/hpoweb/showterm?id=HP:0003445
Set type: phenotype
Association: gene-phenotype associations by mapping disease genes to disease phenotypes
Measurement: association by data aggregation

Genes (20):
- ACTA1 (actin alpha 1, skeletal muscle)
- ALS2 (alsin Rho guanine nucleotide exchange factor ALS2)
- ARSA (arylsulfatase A)
- ATP7A (ATPase copper transporting alpha)
- DCAF8 (DDB1 and CUL4 associated factor 8)
- DYNC1H1 (dynein cytoplasmic 1 heavy chain 1)
- GDAP1 (ganglioside induced differentiation associated protein 1)
- HSPB1 (heat shock protein family B (small) member 1)
- HSPB3 (heat shock protein family B (small) member 3)
- HSPB8 (heat shock protein family B (small) member 8)
- IGHMBP2 (immunoglobulin mu DNA binding protein 2)
- LDB3 (LIM domain binding 3)
- MYH7 (myosin heavy chain 7)
- NEB (nebulin)
- PLA2G6 (phospholipase A2 group VI)
- PLEKHG5 (pleckstrin homology and RhoGEF domain containing G5)
- SLC12A6 (solute carrier family 12 member 6)
- SMN1 (survival of motor neuron 1, telomeric)
- VAPB (VAMP associated protein B and C)
- VRK1 (VRK serine/threonine kinase 1)
